Organism: Rattus norvegicus
Source: Gene Ontology annotations
Aspect: biological process
Evidence codes: IBA biological aspect of ancestor; IEA electronic annotation; ISO sequence orthology; ISS sequence or structural similarity

Genes annotated directly (5):
- Elac2 (elaC ribonuclease Z 2): involved in, ISS; IBA; ISO
- Hsd17b10 (hydroxysteroid (17-beta) dehydrogenase 10): involved in, ISS; ISO
- LOC100911093 (CCA tRNA nucleotidyltransferase 1, mitochondrial-like): involved in, IBA
- Trmt10c: involved in, IEA; ISO
- Trnt1 (tRNA nucleotidyl transferase 1): involved in, ISO

GO term: mitochondrial tRNA 3'-end processing
The process in which the 3' end of a pre-tRNA molecule is converted to that of a mature tRNA in the mitochondrion.
Identifier: GO:1990180
Synonyms: tRNA 3' processing in mitochondria; tRNA 3' processing in mitochondrion; tRNA 3'-end processing in mitochondria
Parent terms: is a mitochondrial RNA 3'-end processing; is a tRNA 3'-end processing; is a mitochondrial tRNA processing
